Organism: Canis lupus familiaris
Source: Gene Ontology annotations
Aspect: molecular function
Evidence codes: IEA electronic annotation; ISS sequence or structural similarity

Genes annotated directly (2):
- NME1 (non-metastatic cells 1, protein (NM23A) expressed in): enables, IEA; ISS
- NME2 (non-metastatic cells 2, protein (NM23B) expressed in): enables, IEA; ISS

Genes annotated directly: enables, IEA (6):
NME6, LOC102155863, LOC483943, NME4, LOC102151128, LOC102156116

GO term: protein histidine kinase activity
Catalysis of the reaction: ATP + protein L-histidine = ADP + protein phospho-L-histidine.
Identifier: GO:0004673
Synonyms: histidine kinase activity; protein-histidine kinase activity
Parent terms: is a protein kinase activity; is a phosphotransferase activity, nitrogenous group as acceptor
